cell differentiation variant
Caenorhabditis elegans, WormBase phenotype annotations

Variations in the processes leading to the specialization of cell. Differentiation impacts diverse cellular properties such as size, shape, polarity, gene expression and responsiveness to signals/cues.

Identifier: WBPhenotype:0000354
Parent terms: is a cell development variant
Child terms with annotated genes: HSN differentiation precocious (3)

Genes whose perturbation gives this phenotype (71):
- aars-1 (Alanine--tRNA ligase, mitochondrial): (RNAi) WBPaper00035931
- alg-1 (Protein argonaute-1): (RNAi) WBPaper00031488
- ast-1 (Transcription factor ast-1): (allele) WBPaper00032994; (allele) WBPaper00053860
- atg-7 (Ubiquitin-like modifier-activating enzyme ATG7): (RNAi) WBPaper00049105
- B0250.19 (ncRNA): (RNAi) WBPaper00005160
- B0250.7 (DUF4258 domain-containing protein): (RNAi) WBPaper00005160
- C08C3.7 (ncRNA): (allele) WBPaper00001105
- C08F8.10 (ncRNA): (allele) WBPaper00035106
- C43E11.9 (60S ribosome subunit biogenesis protein NIP7 homolog): (RNAi) WBPaper00005160
- C55B7.13 (ncRNA): (allele) WBPaper00030973
- cars-1 (Cysteine--tRNA ligase, cytoplasmic): (RNAi) WBPaper00035931
- cbp-1 (Protein cbp-1): (RNAi) WBPaper00003050; (RNAi) WBPaper00005101
- cdc-6 (Cell division control protein): (RNAi) WBPaper00005160
- cfi-1 (AT-rich interactive domain-containing protein cfi-1): (allele) WBPaper00005226
- che-1 (C2H2-type domain-containing protein;Transcription factor che-1): (allele) WBPaper00006052; (allele) WBPaper00030973
- dars-1 (Aspartate--tRNA ligase, cytoplasmic): (RNAi) WBPaper00035931
- dhcr-7 (7-dehydrocholesterol reductase): (RNAi) WBPaper00005160
- droe-4 (dietary restriction over expressed): (allele) WBPaper00064208
- egl-18 (Putative transcription factor egl-18): (allele) WBPaper00053860
- egl-45 (Eukaryotic translation initiation factor 3 subunit A): (allele) WBPaper00001105
- egl-46 (Transcription factor egl-46): (allele) WBPaper00053860
- egl-5 (Homeobox protein egl-5): (allele) WBPaper00001105
- elt-2 (Transcription factor elt-2): (allele) WBPaper00064208
- elt-7 (Transcription factor elt-7): (allele) WBPaper00064208
- end-1 (GATA-type domain-containing protein): (allele) WBPaper00064208
- eor-1 (C2H2-type domain-containing protein;Zinc finger protein): (allele) WBPaper00057073
- eor-2 (EOR-2): (allele) WBPaper00057073
- F55A8.7: (allele) WBPaper00053860
- F58E10.8: (allele) WBPaper00064208
- fust-1 (RNA-binding protein FUS): (allele) WBPaper00053757
- glp-4 (Valine--tRNA ligase): (RNAi) WBPaper00035931
- grp-1 (GTP exchange factor for ARFs 1): (allele) WB:WBVar00250916
- gsk-3 (Glycogen synthase kinase-3): (RNAi) WBPaper00004636; (RNAi) WBPaper00003645
- hars-1 (Histidine--tRNA ligase): (RNAi) WBPaper00035931
- hbl-1 (C2H2-type domain-containing protein;Hunchback-like protein): (RNAi) WBPaper00005909
- hlh-3 (Helix-loop-helix protein 3): (allele) WBPaper00053860
- iars-1 (Isoleucine--tRNA ligase, cytoplasmic): (RNAi) WBPaper00035931
- iars-2 (isoleucine--tRNA ligase): (RNAi) WBPaper00035931
- lars-1 (Leucine--tRNA ligase): (RNAi) WBPaper00035931
- let-418 (Protein let-418): (RNAi) WBPaper00005605
- let-60 (Ras protein let-60): (allele) WBPaper00001105
- lgg-3 (Ubiquitin-like protein atg-12): (RNAi) WBPaper00049105
- lin-41 (Protein lin-41): (RNAi) WBPaper00005909
- lin-5 (Spindle apparatus protein lin-5): (allele) WBPaper00000008
- lit-1 (Serine/threonine kinase NLK): (RNAi) WBPaper00046295
- mars-1 (Methionine--tRNA ligase, cytoplasmic;tRNA-binding domain-containing protein): (RNAi) WBPaper00035931
- med-1 (GATA-type domain-containing protein): (RNAi) WBPaper00004636
- med-2 (GATA-type domain-containing protein): (RNAi) WBPaper00004636
- mep-1 (MOG interacting and ectopic P-granules protein 1): (RNAi) WBPaper00005605
- nars-1 (Asparagine--tRNA ligase, cytoplasmic): (RNAi) WBPaper00035931
- nhr-67 (Nuclear hormone receptor family member nhr-67): (allele) WBPaper00035106; (allele) WBPaper00039839
- nucl-1 (Nucleolin homolog 1): (RNAi) WBPaper00005160
- pabp-2 (RRM domain-containing protein): (RNAi) WBPaper00005160
- pal-1 (Homeobox protein pal-1): (RNAi) WBPaper00004636
- pars-1 (proline--tRNA ligase): (RNAi) WBPaper00035931
- pop-1 (Protein pop-1): (RNAi) WBPaper00035290
- prx-10 (Peroxisome biogenesis factor 10;Tryptophan--tRNA ligase, mitochondrial): (RNAi) WBPaper00035931
- R10E11.13 (ncRNA): (RNAi) WBPaper00003050
- rgr-1 (Mediator of RNA polymerase II transcription subunit 14): (RNAi) WBPaper00005433
- ric-7 (CRAL-TRIO domain-containing protein;DUF1336 domain-containing protein;uncharacterized protein): (allele) WBPaper00064208
- rpl-8 (Large ribosomal subunit protein uL2): (RNAi) WBPaper00005160
- sars-2 (serine--tRNA ligase): (RNAi) WBPaper00035931
- sem-4 (Spalt-like protein sem-4): (allele) WBPaper00001105; (allele) WBPaper00053860
- skn-1 (BZIP domain-containing protein;Protein skinhead-1): (RNAi) WBPaper00035290
- spn-4 (RRM domain-containing protein): (RNAi) WBPaper00004995
- tars-1 (Threonine--tRNA ligase, cytoplasmic;threonine--tRNA ligase): (RNAi) WBPaper00035931
- unc-132 (NadR/Ttd14 AAA domain-containing protein): (RNAi) WBPaper00035931
- unc-86 (Transcription factor unc-86): (allele) WBPaper00001105; (allele) WBPaper00053860; (allele) WB:WBVar00143991
- vars-1 (valine--tRNA ligase): (RNAi) WBPaper00035931
- vrk-1 (Serine/threonine-protein kinase VRK1): (allele) WBPaper00049173
- yars-2 (Tyrosine--tRNA ligase): (RNAi) WBPaper00035931

Further genes annotated to more specific terms (3):
- F47F6.11 (ncRNA)
- lin-42 (PAS domain-containing protein;Period protein homolog lin-42)
- egl-35
